Phenotype: iris atrophy
Species: Mus musculus
Database: Mouse Genome Informatics, Mammalian Phenotype annotations of single-gene genotypes
Description: acquired diminution of the size of the iris associated with wasting as from death and reabsorption of cells, diminished cellular proliferation, decreased cellular volume, pressure, ischemia, malnutrition, reduced function or malfunction, or hormonal changes
Identifier: MP:0006228
Parent terms: is a abnormal iris morphology

Genes whose perturbation gives this phenotype (2):
- Tyrp1 (tyrosinase-related protein 1): Tyrp1<b>/Tyrp1<b> PMID:16827931
- Gpnmb (glycoprotein (transmembrane) nmb): Gpnmb<R150X>/Gpnmb<R150X> PMID:16827931
